Organism: Homo sapiens
Source: Harmonizome dataset NURSA Protein-Protein Interactions
Set type: interacting protein
Association: protein-protein associations by co-occurrence of proteins in complexes recovered using IP-MS
Measurement: protein complex by immuno-precipitation followed by mass spectrometry

Genes (5):
- TRMT112 (tRNA methyltransferase activator subunit 11-2)
- PTBP2 (polypyrimidine tract binding protein 2)
- METTL5 (methyltransferase 5, N6-adenosine)
- CPSF6 (cleavage and polyadenylation specific factor 6)
- NUDT21 (nudix hydrolase 21)

Gene list: LEPRE1
prolyl 3-hydroxylase 1. This gene encodes an enzyme that is a member of the collagen prolyl hydroxylase family. These enzymes are localized to the endoplasmic reticulum and their activity is required for proper collagen synthesis and assembly. Mutations in this gene are associated with osteogenesis imperfecta type VIII. Three alternatively spliced transcript variants encoding different isoforms have been described. Other variants may exist, but their biological validity has not been determined. [provided by RefSeq, Aug 2011] (NCBI Entrez Gene Database, 64175)
Link: http://www.ncbi.nlm.nih.gov/gene/64175
